Phenotype: flight muscle
Species: Drosophila melanogaster
Database: FlyBase phenotype annotations (phenotypic class, or the anatomical structure affected)
Description: Muscle involved in the mechanism of flight. The indirect flight muscles are involved in the deformation of the thoracic terga that bear the wings but are not directly attached to the wing, whereas the direct flight muscles are attached directly to the wing and aid in fine control of its movement. These muscles derive from adepithelial cells associated with the wing disc (Sudarsan et al., 2001; Kozopas and Nusse, 2002).
Identifier: FBbt:00058881
Parent terms: is a somatic muscle of mesothorax
Child terms with annotated genes: flight muscle cell (129); flight control muscle (26); adult flight muscle tendon cell (1); indirect flight muscle (125)

Genes whose perturbation gives this phenotype (8):
- Atg8a (Autophagy-related 8a): Atg8a<3-31> (adult stage) PMID:38701988; Atg8a<3-1> (adult stage) PMID:38701988
- CG2076 (uncharacterized protein): Tmbim5<KO> (adult stage) PMID:40973741
- CG46280 (uncharacterized protein): Trabd<4> (adult stage) PMID:38843396
- Cisd2 (CDGSH iron sulfur domain 2): Cisd<2-1> PMID:38273330
- hys (hyperswirl): hys<1> PMID:15229323
- Mhc (Myosin heavy chain): Mhc<10> (P-stage) PMID:39163855
- park (parkin): park<25> (adult stage) PMID:38273330; park<25> (adult stage) PMID:37535686
- Pink1 (PTEN-induced putative kinase 1): Pink1<B9> PMID:38273330

Further genes annotated to more specific terms (133):
rumi, Actn, Fhos, Lsd-2, br, Chchd2, ifm(2)RU6, ush, dao, Pkcdelta, CPT2, ifm(2)RS4, cher, ewg, Ndg, ap, ifm(2)RS10, srl, Obsc, amx, ifm(2)RU5, Wnt2, Sply, CG32121, Atpalpha,
Strn-Mlck, Zasp67, sesB, mir-980, CG10948, Rab32, Sh, twi, ifm(2)RS2, Dg, clu, nAChRalpha6, ifm(2)RU486, rho-7, ifm(2)RS14, Dys, Spg7, ifm(2)RU3, VAChT, ebd2, hpo, Act88F, bru1, ifm(2)RU7, Cf2,
myd, ifm(2)RU664, stnA, Mul1, drpr, Ubx, DAAM, flw, ifm(2)RS6, N, fldA, shakB, sd, ifm(2)RS5, whd, tmod, pigs, Sod1, mt:ATPase6, up, wupA, Ubc87F, SdhB, cac, Brkd,
Mlc2, CanB2, mir-34, ifm(2)RS12, Mef2, Flutter, Vps24, comt, ref(2)P, ifm(2)RS11, fbl, Amph, mys, ifm(2)RS9, cv, ifm(2)RS13, stmA, ChAT, slo, vg, sei, dsx, Scgdelta, fln, Swg,
mib2, HDAC6, para, Sirt1, vtw, Opa1, Smn, wap, Lsd-1, ifm(2)RS3, sr, sls, ifm(2)RS1, YME1L, dpp, Mp, Creld, sgll, Zasp66, ebd1, Zasp52, ben, fliI, Tm2, ifm(2)RU536,
Chsy, ifm(2)RU4, SERCA, porin, PheRS-m, Taz, mt:CoI, ifm(2)RU8
